# desmoglein

Organism: Homo sapiens
Source: Harmonizome dataset GeneRIF Biological Term Annotations
Set type: biological term
Association: gene-biological term associations from literature-supported statements describing functions of genes
Measurement: association by literature curation

Genes (22):
- DSG1 (desmoglein 1)
- IL6 (interleukin 6)
- JUP (junction plakoglobin)
- ADAM17 (ADAM metallopeptidase domain 17)
- CTNND1 (catenin delta 1)
- DSG2 (desmoglein 2)
- EPHA2 (EPH receptor A2)
- KRT8 (keratin 8)
- KLK1 (kallikrein 1)
- KLK6 (kallikrein related peptidase 6)
- CDH1 (cadherin 1)
- DSG4 (desmoglein 4)
- EGFR (epidermal growth factor receptor)
- DSC3 (desmocollin 3)
- KLK14 (kallikrein related peptidase 14)
- HGF (hepatocyte growth factor)
- KLK5 (kallikrein related peptidase 5)
- DSG3 (desmoglein 3)
- KLK7 (kallikrein related peptidase 7)
- MMP9 (matrix metallopeptidase 9)
- CASP3 (caspase 3)
- SNAI1 (snail family transcriptional repressor 1)
